ADAMTS16
Homo sapiens, Harmonizome dataset Pathway Commons Protein-Protein Interactions

ADAM metallopeptidase with thrombospondin type 1 motif, 16. This gene encodes a member of the ADAMTS (a disintegrin and metalloproteinase with thrombospondin motifs) protein family. ADAMTS family members share several distinct protein modules, including a propeptide region, a metalloproteinase domain, a disintegrin-like domain, and a thrombospondin type 1 (TS) motif. Individual members of this family differ in the number of C-terminal TS motifs, and some have unique C-terminal domains. The protein encoded by this gene has high sequence similarity to the protein encoded by ADAMTS18, another family member. [provided by RefSeq, Jul 2008] (NCBI Entrez Gene Database, 170690)

Link: http://www.ncbi.nlm.nih.gov/gene/170690
Set type: interacting protein
Association: protein-protein associations from low-throughput or high-throughput protein-protein interaction data
Measurement: association by data aggregation

Genes (3):
ACAN B3GLCT POFUT2
